Organism: Homo sapiens
Source: Probes & Drugs

Targets (7):
- F10 (coagulation factor X): agonist
- F2 (coagulation factor II, thrombin): agonist
- F7 (coagulation factor VII): agonist
- PROS1 (protein S): agonist
- F9 (coagulation factor IX): agonist
- PROC (protein C, inactivator of coagulation factors Va and VIIIa): agonist
- GGCX (gamma-glutamyl carboxylase): agonist

Compound: Menadiol diphosphate
